variegated coat color
Mus musculus, Mouse Genome Informatics, Mammalian Phenotype annotations of single-gene genotypes

an irregular and random patchwork of two or more colors in the coat

Identifier: MP:0005366
Synonyms: variegated coat colour
Parent terms: is a irregular coat pigmentation
Child terms with annotated genes: mottled coat (16); mosaic coat color (2)

Genes whose perturbation gives this phenotype (8):
- lgr (London grey): lgr/lgr
- Atp7a (ATPase, copper transporting, alpha polypeptide): Atp7a<Mo-N>/Atp7a<+>; Atp7a<Mo-17H>/Atp7a<+> PMID:11386751; Atp7a<Mo-16H>/Atp7a<+> PMID:11386751; 7 more
- Oca2 (oculocutaneous albinism II): Oca2<p-un>/Oca2<p-un+J> PMID:1673574; Oca2<p-un+J>/Oca2<p-un+J> PMID:1673574; Oca2<p-un+2J>/Oca2<p-un+2J> PMID:1673574; 1 more
- Mcoln3 (mucolipin 3): Mcoln3<Va>/Mcoln3<+>; Mcoln3<Va>/Mcoln3<Va>; Mcoln3<Va-J>/Mcoln3<+>; 2 more
- Mitf (melanogenesis associated transcription factor): Mitf<tm1.1Arnh>/Mitf<tm1.1Arnh> PMID:18202372
- a (nonagouti): A<vy>/a PMID:17101998; A<vy>/a PMID:12601169
- Crm (cream): Crm/Crm<+>; Crm<J>/Crm<+>; Crm<3J>/Crm<+>
- Tyr (tyrosinase): Tyr<c-em>/Tyr<c-em> PMID:15572362

Further genes annotated to more specific terms (11):
Xmo3, Xls, Xmo6, Rgsc288, Xmo4, Skc36, Xmo5, Xmo2, Ym, Htr2c, Ntrk1
